RNA-binding protein and cell line: TROVE2 K562
Species: Homo sapiens
Database: ENCODE eCLIP, as collected in the RBP Gene Set Collection v1.0
Content: genes whose RNA carries reproducible eCLIP peaks of the protein in the named cell line

Bound RNAs (213):
ABRAXAS1, ACADVL, ADGRG5, ADK, ANKRD28, ARAP1, ARHGAP4, ARK2N, ASB7, ATP5IF1, ATP6AP1, ATP6V0A1, ATPAF1, BBC3, BLTP3A, BRD2, C10orf90, C12orf42, C19orf47, CAMTA2, CBFA2T3, CCDC162P, CCNA2, CDHR5, CDK15,
CDK9, CHLSN, CLNS1A, CLTA, CLTC, CNOT6, CNPY2, COA5, COG4, CRYBG1, CUL5, CYTH3, DENND5B, DENR, DEPDC4, DIP2B, DMGDH, DOCK1, DSG4, DUT, ECI2, EDF1, EEF1A1, EEF1B2, EEFSEC,
EIF3G, ELMOD3, ERF, ERICH2, ESR2, FAM53A, FBXW5, FHL3, FMN2, FNBP4, FNDC3A, FTCDNL1, GCLC, GCN1, GNAI3, GP1BB, GREB1, GTF3A, HECTD4, HERC2, HIKESHI, HNRNPA1, HSPBP1, IARS1, IDH1,
INPP5D, IRAG2, KANSL1, KANSL3, KCNK1, KCNK4, KCNK4-CATSPERZ, KDELR3, KIFC1, KLHL13, KMT2C, KRIT1, KTN1, LARP1, LINC00115, LINC00378, LINC00466, LINC01278, LINC01800, LINC02806, LRCH2, LRRC59, LY6E, MAGOH, MAN1A2,
MAPK1, MCM4, MIR17HG, MIR20A, MIR223, MIR223HG, MIR451A, MRM2, MRPL3, MRPL41, MSN, MTPAP, MYO5B, MZT2A, MZT2B, NAA15, NARS1, NDUFC2, NDUFC2-KCTD14, NELL2, NEMF, NENF, NMT1, NOL4, NPEPPS,
NPLOC4, NUDC, NUP188, OPA1, PAQR5, PBX1, PCBD2, PCNX3, PGAM1P5, PI4KB, PKP3, PMS2P1, POLDIP2, PPARGC1B, PPHLN1, PPP1R8, PPP6R2, PRKCI, PSAT1, PTTG1IP, QRFPR, RANBP1, RELN, RNY3, RNY3P1,
RNY3P11, RNY3P13, RNY3P2, RNY3P4, RNY3P5, RNY3P7, RNY3P8, RNY4, RNY4P20, RNY4P25, RNY4P7, RPL10A, RPS29, RPS3, RPS3A, RPS6, SARS1, SCEL, SEPTIN5, SH2B3, SH2D6, SLC25A5, SLC26A5, SLC44A4, SNORD3B-1,
SNTB2, SORBS2, SPAG1, SPIN4, SREK1IP1, SUPT6H, SWT1, TAB3, TAF15, TBC1D31, TIMELESS, TM9SF2, TMC7, TMEM50B, TMOD3, TNXB, TOP2A, TOPBP1, TRIM38, TTC8, UBE2E2, UBE2R2, UCP2, ULK4, URB1,
USP38, UTP4, VARS1, VBP1, VPS13B, WDR33, WEE1, WIPF2, WIPI2, YDJC, Y_RNA, ZCCHC7, ZNF280D
